Factor: Su(var)205 (Suppressor of variegation 205)
Species: Drosophila melanogaster
Database: GTRD 18.06
Method: at least one ChIP-seq meta-cluster of the factor in the promoter, -1000 to +100 bp from the transcription start site

Bound genes (1128):
18SrRNA-Psi:CR45861, 28SrRNA-Psi:CR40741, 28SrRNA-Psi:CR45853, 28SrRNA-Psi:CR45860, 28SrRNA-Psi:CR45862, 4E-T, Abcd1, abs, Ac76E, Ace, Acsl, Actn, Adk2, Ak3, Alg-2, Alh, AlkB, Alp12, alpha-Cat, alpha-Est10, Amun, ana3, Ank, anne, aop,
apolpp, apt, aralar1, Arf4, Argk1, ArgRS, Arl4, armi, Arp10, Asator, ash2, asl, aspr, AspRS-m, asRNA:CR43257, asRNA:CR43425, asRNA:CR43426, asRNA:CR43629, asRNA:CR44030, asRNA:CR44031, asRNA:CR44293, asRNA:CR44429, asRNA:CR45134, asRNA:CR45139, asRNA:CR45520,
ATbp, Atf6, Atg13, Atg9, Atpalpha, ATPsynbeta, ATPsynC, B52, bab2, Bacc, BckdhB, Bdbt, bdg, be, Best1, beta-PheRS, bip1, blot, bol, BORCS5, brat, brk, Btk, bun, bves,
Bx, by, Cad86C, Cad96Ca, Cadps, Calr, Cals, CaMKI, CaMKII, CAP, caps, car, cas, Ccs, CCT3, Cdc27, Cdc37, Cdk12, CDK2AP1, ced-6, Cep164, CG10019, CG10286, CG10324, CG10336,
CG10343, CG10365, CG10376, CG10395, CG10417, CG10465, CG10466, CG10527, CG10660, CG1092, CG10949, CG11076, CG11095, CG11170, CG11263, CG11267, CG11357, CG11360, CG11367, CG1146, CG11537, CG11658, CG11696, CG12024, CG12025,
CG12054, CG12057, CG12115, CG12128, CG12177, CG12204, CG12253, CG12290, CG12299, CG12384, CG12402, CG12464, CG12547, CG12567, CG12581, CG12608, CG12713, CG12730, CG12768, CG12828, CG13004, CG13054, CG13085, CG13124, CG13204,
CG13228, CG13252, CG1344, CG13506, CG13551, CG13654, CG13893, CG13895, CG13907, CG13917, CG13970, CG14053, CG1416, CG14200, CG14229, CG14434, CG14450, CG14451, CG14464, CG14502, CG14621, CG14641, CG14645, CG14647, CG14664,
CG14715, CG15012, CG15602, CG1572, CG15739, CG15916, CG17059, CG17162, CG1724, CG17321, CG17486, CG17490, CG17493, CG17528, CG17646, CG17683, CG17834, CG17841, CG17883, CG18259, CG18659, CG1998, CG2201, CG2233, CG2336,
CG2604, CG2747, CG2909, CG30089, CG30289, CG30403, CG3045, CG3091, CG3107, CG31145, CG31522, CG31550, CG31705, CG31743, CG31808, CG31816, CG31998, CG32017, CG32243, CG32262, CG32267, CG32318, CG32369, CG32512, CG32813,
CG32816, CG33062, CG33120, CG33217, CG33494, CG33792, CG33914, CG33941, CG33947, CG34002, CG34310, CG34347, CG34370, CG3638, CG3651, CG3788, CG3829, CG3842, CG3862, CG3961, CG40006, CG40045, CG40191, CG40228, CG40298,
CG40439, CG40472, CG41099, CG41128, CG41284, CG41378, CG4151, CG4198, CG4199, CG42258, CG42324, CG4239, CG42402, CG42553, CG42637, CG4267, CG42724, CG42748, CG42788, CG4286, CG4332, CG43341, CG43658, CG43693, CG43736,
CG43845, CG4404, CG44040, CG4467, CG44774, CG44838, CG4496, CG45085, CG46191, CG4630, CG46306, CG46312, CG46314, CG46315, CG46319, CG46321, CG4733, CG4972, CG5056, CG5191, CG5500, CG5541, CG5708, CG5946, CG5953,
CG6051, CG6094, CG6163, CG6276, CG6287, CG6293, CG6424, CG6425, CG6961, CG7322, CG7376, CG7381, CG7582, CG7656, CG7694, CG7747, CG7879, CG7963, CG7985, CG8026, CG8034, CG8079, CG8478, CG8578, CG8778,
CG8839, CG8924, CG9003, CG9135, CG9171, CG9331, CG9399, CG9416, CG9485, CG9503, CG9662, CG9776, CG9853, CG9921, CG9932, CG9992, Chc, Chd3, CheB38c, cher, CHES-1-like, chic, CHKov1, Chpf, ci,
CIAPIN1, CkIIalpha, ckn, Clamp, ClpP, cnc, Cnx14D, comm, comm2, Con, conu, COX4L, cpa, cpo, CR12628, CR32511, CR34320, CR40005, CR40068, CR40190, CR40450, CR40801, CR41243, CR41320, CR41379,
CR41440, CR41571, CR42838, CR43087, CR43170, CR43359, CR43360, CR43361, CR44383, CR45499, CR46168, CR46175, CR46279, crc, CrebA, Crk, crol, Cse1, CstF64, csw, ct, cta, Ctl2, ctp, ctrip,
CtsL4, Cul2, CycD, CycK, Cyp6v1, Cyp9c1, Cyt-b5, D2hgdh, d4, da, Dad, dally, dan, Dap160, Daxx, Dbp80, Dgk, Dh44-R2, dhd, Dhit, Diap1, DIP1, Dlc90F, dlg1, Dlip2,
dlp, dmpd, dnc, Dp1, Dpck, dpp, Dpp10, Drat, Dscam1, Dsp1, dsx, Duox, dve, Dyrk3, dysc, E(spl)m3-HLH, e(y)2b, E23, E2f1, ear, ec, eEF1alpha1, eEF1delta, eEF5, Egfr,
eIF4B, eIF4E1, eIF4G1, eIF5, eIF5B, Eip63E, Eip74EF, Eip75B, Eip78C, elav, elB, Elp6, emc, EMC1, emp, Eph, Ephrin, ERp60, exd, Exn, Exo84, ey, Faf2, Fatp3, fax,
FBgn0004364, FBgn0025683, FBgn0031163, FBgn0036125, FBgn0038341, FBgn0039450, FBgn0039959, FBgn0044510, FBgn0050497, FBgn0058178, FBgn0259247, FBgn0259697, FBgn0259979, FBgn0260441, FBgn0261353, FBgn0261381, FBgn0266526, Fbxo42, Fdx2, Fem-1, Fis1, fj, Fmr1, fmt, fng,
fok, FoxK, foxo, fray, frj, fs(1)h, fs(1)K10, ftz-f1, fz, fz2, Gadd45, Galphao, Galt, Gbeta13F, Gbs-70E, Gbs-76A, gce, Gdap2, geko, gem, Ggamma30A, GIIIspla2, glob1, GLS, Glut4EF,
Glyp, Gmppb, Gpb5, Gpdh1, Gpo1, Gprk1, Graf, grass, Grip, Grip71, Grip84, gro, grp, Gs1, GstE12, GstS1, gus, gw, Gyc76C, Gycalpha99B, Gyf, Hayan, HBS1, Hcf, heca,
Hel89B, Hers, Hex-A, Hexo2, His-Psi:CR31614, His-Psi:CR33805, His1:CG33801, His1:CG33807, His4:CG33907, HisT, HmgD, Hnf4, HnRNP-K, hog, hpRNA:CR32205, hpRNA:CR32207, hpRNA:CR33940, Hr3, Hrb87F, Hrb98DE, hrm, Hsc70-3, Hsc70-4, Hsp22, Hsp70Ba,
htl, Hus1-like, Hydr1, Ice1, ifc, IFT20, imd, inaE, IntS3, Inx2, Inx3, Ip259, IP3K1, Ir10a, Ir40a, Ire1, jim, Jupiter, jvl, Kal1, kay, kcc, Kdm2, kek2, kel,
kibra, Kif3C, kis, klg, Klp10A, Kmn1, knrl, ko, KP78a, KP78b, krz, ksh, ksr, kune, kz, l(1)G0289, l(1)G0469, l(2)gl, l(2)k10201, l(3)05822, l(3)neo38, Lamp1, LanA, larp, lawc,
lbm, lgs, Lint-1, Liprin-gamma, Lis-1, Lk6, lncRNA:CR32218, lncRNA:CR32582, lncRNA:CR33987, lncRNA:CR40053, lncRNA:CR41257, lncRNA:CR42646, lncRNA:CR43148, lncRNA:CR43241, lncRNA:CR43242, lncRNA:CR43256, lncRNA:CR43279, lncRNA:CR43459, lncRNA:CR43626, lncRNA:CR43644, lncRNA:CR43685, lncRNA:CR43765, lncRNA:CR43837, lncRNA:CR43945, lncRNA:CR43967,
lncRNA:CR44209, lncRNA:CR44299, lncRNA:CR44440, lncRNA:CR44441, lncRNA:CR44444, lncRNA:CR44459, lncRNA:CR44463, lncRNA:CR44712, lncRNA:CR44713, lncRNA:CR44733, lncRNA:CR44784, lncRNA:CR44809, lncRNA:CR44888, lncRNA:CR44904, lncRNA:CR44974, lncRNA:CR44994, lncRNA:CR44999, lncRNA:CR45159, lncRNA:CR45174, lncRNA:CR45177, lncRNA:CR45181, lncRNA:CR45196, lncRNA:CR45201, lncRNA:CR45234, lncRNA:CR45355,
lncRNA:CR45463, lncRNA:CR45471, lncRNA:CR45472, lncRNA:CR45552, lncRNA:CR45564, lncRNA:CR45595, lncRNA:CR45609, lncRNA:CR45681, lncRNA:CR45758, lncRNA:CR45962, lncRNA:CR46064, lncRNA:CR46077, lncRNA:CR46090, lncRNA:CR46102, lncRNA:CR46122, lncRNA:CR46123, lncRNA:CR46252, lncRNA:CR46258, lncRNA:CR46268, lncRNA:flam, lola, lolal, lovit, lt, ltl,
M7BP, Maf1, magu, Mal-A5, mam, mamo, Marf1, mars, Mau2, Mct1, MCTS1, me31B, MED1, MED16, MED21, MED26, mei-41, mei-S332, Men, Men-b, Mes2, metro, Mettl3, mfas, MFS10,
MFS14, MFS17, mGluR, MICAL-like, miple2, mir-2279, mir-2490, mir-2493, mir-282, mir-4942, mir-4949, mir-4955, mir-4968, mir-4978, mir-4985, mir-9374, mir-9380, mirr, Mitf, Mkp3, mle, Mnt, Mob2, mod, mol,
moody, mor, MP1, mrj, Mrm2, Mrp4, mRpL3, mRpL41, mRpL49, mRpS25, MSBP, msi, msl-1, msn, Msp300, mspo, mt:ATPase6, mt:ATPase8, mt:CoII, mt:CoIII, mt:lrRNA, mt:ND1, mt:ND3, mt:ND4L, mt:ori,
mt:tRNA:Asp-GTC, mt:tRNA:Cys-GCA, mt:tRNA:Gly-TCC, mt:tRNA:Leu-TAA, mt:tRNA:Leu-TAG, mt:tRNA:Lys-CTT, mt:tRNA:Pro-TGG, mt:tRNA:Ser-TGA, mt:tRNA:Tyr-GTA, mt:tRNA:Val-TAC, mthl1, mthl15, mthl5, mTor, Mtpbeta, Mtr3, Mtr4, muc, mud, muskelin, Mvb12, Myb, Myc, myo, Myo31DF,
mys, nan, Naprt, ND-20, ND-49, ND-AGGG, ND-B17, ND-MLRQ, nej, neur, NFAT, Nhe1, Nipped-A, Nipped-B, Nmdar1, nmdyn-D6, Noa36, noc, noi, nolo, Non1, Nost, Not3, nrv1, Nt5b,
Ntan1, NTPase, nub, Nubpl, nuf, Nup107, ocm, Octalpha2R, ogre, olf413, Or88a, orion, ORMDL, OtopLc, out, ova, p120ctn, p130CAS, PAN3, par-1, Parg, Parp1, Patsas, Pax, PCB,
Pdcd4, Pde6, Pde8, Pdk1, pdm3, Pdp1, peb, pes, Pfrx, Pgk, Pgm2a, PGRP-LE, pho, pie, PIG-B, PIG-H, pigs, Pino, PIP4K, piwi, pk, Pka-R2, Pkn, PlexA, PlexB,
Plod, PMCA, Pngl, pnt, pnut, PolQ, Pp1-Y1, Pp2C1, ppk29, prage, Prp16, Prp5, ps, Psf1, PsGEF, ptc, pths, Ptp52F, Ptpa, Pu, pum, Pvf1, px, qsm, Rab5,
Rac2, Rad23, Ran, Ranbp16, Rap2l, Rb97D, Rbp9, Rcd2, Rchy1, rdgB, rdgBbeta, RecQ5, red, Ref1, Reg-5, REPTOR, REPTOR-BP, retm, Rgk1, Rgl, rhea, RhoGAP18B, RhoGAP71E, RhoGAPp190, RhoL,
Ripalpha, rl, RNASEK, Rnf11, rols, rost, rpk, RpL10, RpL15, RpL21, RpL27A, RpL38, RpL39, RpL5, RpL8, Rpn1, rpr, RpS27A, RpS3A, Rrp47, Rsf1, Rtca, Rtnl1, rtv, rux,
RyR, S6KL, Sac1, SAK, Sam-S, SamDC, sbb, Sc2, Scp1, scyl, sd, Sec61alpha, Set1, Sf3b3, Sfp26Ad, sgg, sgl, shg, shn, shot, Shrm, sima, SK, skd, Slc25A46a,
Slc45-1, Slip1, Slmap, sm, smid, smp-30, SMSr, Smyd4-4, Snap24, Snap25, SNF4Agamma, snoRNA:684, snoRNA:Me18S-A469, snoRNA:Me18S-C1831, snoRNA:Me18S-C419, snoRNA:Me28S-A774b, snoRNA:Me28S-G3081a, snoRNA:Psi18S-1086, snoRNA:Psi18S-1397, snoRNA:Psi18S-525a, snoRNA:Psi28S-3308, snoRNA:Psi28S-3342, snRNA:U5:35D, SNRPG, sns,
sob, solo, sordd1, sordd2, soti, Sox102F, Spf30, Spf45, spi, Spn27A, Spn42Da, Spn43Aa, Spn88Ea, Spn88Eb, spok, spri, sprt, spt4, Sptr, sqz, Src42A, step, Stim, Stlk, Stt3A,
stv, su(f), Su(H), Su(Ste):CR42421, Su(Ste):CR45796, subdued, Sur-8, sxc, Syn2, Syp, Syt7, tacc, Taf3, Taf7, Taf8, tai, tapas, tara, tay, tefu, tei, Ten-a, Ten-m, Tet, Tfb1,
TfIIS, TH1, Thor, ThrRS, Tim17b, Tim23, tio, tkv, Tlk, Tmep, tmod, tna, Tob, Toll-7, tou, TpnC4, Tpr2, Traf6, Treh, Tret1-1, Trf2, tRNA:Ile-TAT-1-1, tRNA:Ile-TAT-1-2, trol, TrxT,
tsh, Tsp42Ed, Tsp42Ee, Tsp42Ej, tsu, ttk, ttm3, tws, UbcE2H, Ubi-p63E, Ubqn, Ubr1, Ugt302C1, Uhg1, unc-13, unc-5, UQCR-11, ush, usp, Usp1, Usp14, Usp39, vas, Veneno, Vha16-1,
Vha26, Vha68-1, Vha68-2, vir, vlc, Vps11, Vps2, Vrp1, vtd, w, wake, Wdfy2, wech, wit, wnd, wor, wrd, yem, Yeti, yuri, Zasp52, zfh1, zfh2, Zip102B, ZnT49B,
zormin, Zw, Zyx
